Gene list: MP:0005220 abnormal exocrine pancreas morphology
Species: Mus musculus
Database: Enrichr library MGI Mammalian Phenotype 2017
Set type: genes associated with a phenotype

Genes (12):
- Egfr (epidermal growth factor receptor)
- Gdf11 (growth differentiation factor 11)
- Bhlha15 (basic helix-loop-helix family, member a15)
- Eif2ak3 (eukaryotic translation initiation factor 2 alpha kinase 3)
- Vipr1 (vasoactive intestinal peptide receptor 1)
- Serpinf1 (serine (or cysteine) peptidase inhibitor, clade F, member 1)
- E2f1 (E2F transcription factor 1)
- Ppt2 (palmitoyl-protein thioesterase 2)
- Lepr (leptin receptor)
- Mmut (methylmalonyl-Coenzyme A mutase)
- Gnptab (N-acetylglucosamine-1-phosphate transferase, alpha and beta subunits)
- Pkd1 (polycystin 1, transient receptor potential channel interacting)
